Organism: Mus musculus
Source: RegNetwork

Targets (535):
Ppp1r9a, Srsf10, Coil, Kif3b, Rsbn1, Nfya, Fgfr1op2, Ino80e, Sspn, Wdr91, Stc1, Sp5, Abraxas2, Rbbp5, Ccnt2, Clrn3, Secisbp2l, Plagl1, Rnf4, Phtf2, Sp100, Eftud2, Gabpa, Vim, Micos10,
Phip, Suv39h2, Usp45, Nfatc2, Ccer1, Cd109, Creb5, Ghr, Mapk10, Ets1, Tmem154, Trim44, Bbc3, Hapln4, Sox6, Dixdc1, Gsr, Mbd1, Kansl1, Cnbp, Plppr5, Crmp1, Ormdl2, Sel1l, Yy1,
Asph, Slc27a4, Mpped1, Il25, Homer2, Mapkapk3, Thbs1, Ccdc28a, Slc17a8, Fam114a2, Yars1, Mecp2, Edem1, Ipmk, Lingo1, Tmub2, Vps8, Pakap, Bmp2, 2510009E07Rik, Top1, Ankrd12, Polk, Sipa1l3, Gabarap,
Lyset, Ap4b1, Mmp24, Usp33, Ctsa, Mtf2, Trnp1, Akap1, Fktn, Enpep, Slc24a2, Dgke, Srsf9, Arpc5, Adcy1, Psme3, Nek9, Erc1, Cwc25, Bnc1, Tia1, Hrh3, Tab3, Ubn1, Klf12,
Mtmr3, Vps13c, Cnot7, Paqr8, Psmd14, Pbsn, Wipf2, Camsap2, Rbp1, Adam19, Emc2, Napa, Snd1, Trpm2, Tnfsf14, Alg9, Kirrel1, Sim1, Pax3, Cul3, Peak1, Rnf115, 2810408A11Rik, Glra2, Ccdc178,
Jund, Glt8d1, Bcl7a, Cep350, Gjc1, Coro2b, Mga, Dscam, Sp1, Nemp1, Fam107b, Pdp2, Dlc1, Sema6d, Fam81a, Lalba, Marchf5, Arhgap9, Tnrc6b, Pcdh17, Cyb5r4, Tectb, Pou2f1, Dis3l2, Cep19,
Pogk, Clec5a, Fign, Gramd2b, Slc17a1, Ccny, Lrrtm1, Bicd2, Dio2, Gtpbp2, Sbno2, Gpr101, Exoc3l4, Tmem134, Mpeg1, Ppp2ca, Synj1, Naa30, Srgap3, Cd59b, Itpr3, Cenpo, Mtdh, Haus4, Cebpg,
Phlpp2, Rab11fip2, Fam53b, Rwdd3, Kalrn, Sbno1, Atp10b, Ablim1, Myt1, Rho, Slc2a12, 4933413J09Rik, Vapa, Usp12, Ptbp2, Atg2b, Il13ra1, Hmga2, Braf, Gas2l3, Spry2, Bclaf1, Shisal1, Eepd1, Slc25a15,
Gtf2a1, Pip4p2, Zfp474, Ttbk1, Dus1l, Ino80d, Lats2, Bcl10, Bltp3a, C9, Ppm1e, Gabpb2, Tnrc6c, Spata6, Csmd1, Fmn1, Pomgnt1, Pdgfrb, Hpgd, Fgd2, Triap1, Pik3ca, Shcbp1l, Armcx1, Rpusd4,
Sp4, Gm2192, Nedd4l, Klhl24, Apoo, Plch1, Qrich1, Hdac2, Wwp1, Csn1s1, Sec22b, Galnt13, Epn1, Adamts14, Arhgap28, Aff4, Sfpq, Eeig2, Rbm14, Htr7, Mapk8, Kcna1, Gata6, Rprd2, Adam9,
Fam234b, Dtna, Eif2b2, Ust, Klhl6, Saxo6, Creld1, Src, Mex3c, Pank4, Tmem184b, Bbx, Itsn1, Gnl1, Dyrk1a, Tmem64, Zfp664, Pcbp2, Bcl2, Lims1, Creb1, Sema4g, Tmem26, Necab3, Tada3,
Stk10, Slc4a9, Ct55, Vgll3, Nr1h4, Zfp704, Tomm40l, Fezf2, Osbpl8, Dach2, Ist1, Chtf8, Dock11, Zic3, Acvr2a, Amer1, Chfr, Fbxo27, Rce1, Lsm3, Rad54l2, Ddhd1, Abi2, Slco3a1, Nfatc3,
Clip3, Tgif2, Mamstr, Gria4, Fbxl4, Ano2, Crem, Stk4, Grk2, Fsd1l, Rasgef1a, Cdx2, Ppp4r3a, Plod2, Vamp2, Ctdspl2, Bach2, Adam12, Zfp609, Septin11, Krt36, Foxo3, Rbms1, Npc1, Rora,
Pcm1, Blvrb, Eml1, Tspan9, Egr1, Rcl1, Hadhb, Plekha8, Elapor2, Lin28a, Rbfox2, Cbln2, Brd7, Celf2, Cobll1, Ccdc117, Nf1, Slc12a2, Nfia, Ptk2, Dnajc27, Hdlbp, Dhx40, Psme1, Washc4,
Ezh2, Peli1, Klk4, Nags, Timm23, Ppp1r3d, Zfp384, Atp2b1, Fgf14, Gtf2h1, Serpinb5, Tdrkh, Smpd3, Rai14, Slc25a24, Caprin1, Dusp6, Mplkip, Zfp148, E2f3, Prr14l, Ube2g1, Ccnjl, Ndel1, Kat14,
Stac2, Ptbp3, Tob2, Stx3, Hnrnpa2b1, Nectin4, Gabra5, Whamm, Trpv4, Herc1, Nhsl2, Ctps2, Map3k11, Natd1, Mrps2, Senp6, Erp44, G6pc3, Dpp4, Col24a1, Slc4a4, Kbtbd4, Selenoi, Bdnf, Rftn2,
Tnrc6a, Smn1, Rita1, Fat3, Slc39a13, Poc1b, Nr2f2, Smg7, Slc72a1, Skil, Rgr, Shroom3, Tat, Ncmap, Hcst, Ubr3, Plch2, Scd1, Mbtd1, Pla2g10, Srrm4, Apba1, Epb41l4b, Gmds, Btc,
Fabp5, Csnk2b, Dnmt3a, Cntn4, Zfp553, Ints15, Ibsp, Lpp, Slc4a8, Cdc6, Trappc13, Slc25a27, Tmcc3, Atrx, Dhx35, Fen1, Ctbp2, Hspa5, Cpxcr1, Zfp618, Mphosph9, Hook3, Defb29, Tanc2, Tgfbr2,
Rgs2, Alx4, Slc30a5, Gpx3, Usp37, Rhobtb1, Myl3, Zfp687, Sema5a, Nme6, Tzmp1, Apoh, Plxna2, Epb41l1, Mitf, Asxl2, Crb1, Hs3st5, Parvb, Timm10b, Atp11a, Etv3, Lin7c, Lhx8, Pgf,
H2-Aa, Slc2a8, Vta1, Dcc, Zdhhc5, Tcf4, Nipsnap2, Trip4, Emilin1, Tfdp2, Ttll5, Abl2, Ahcyl2, Npr3, Srr, Htra1, Inpp5d, Sec24b, Actl6a, Isl1, Bcl11b, Lipa, Tmem38b, Lsm2, Tnfsf18,
Coq10a, Cacnb2, Chd6, Lrch1, D930028M14Rik, Xpot, Arid3b, Cited2, Nrn1, Etv6, Lctl, Rbm33, Vldlr, Agfg1, Pdzd2, Ikzf2, Rad51ap1, Cenpu, Thsd1, Pcnx1, Fmo5, Ndst3, Pitpnc1, Reln, Anxa3,
Arid4b, Ipo9, Htt, Ube3a, Fam120c, Mterf4, Reps2, Slc32a1, Ddx1, Srrd

Regulator: mmu-miR-691 (microRNA 691)
